hypodontia
Homo sapiens, Harmonizome dataset HPO Gene-Disease Associations

A tooth disease characterized by failure to develop on or more missing teeth. (Human Disease Ontology, DOID_0050591)

Link: http://compbio.charite.de/hpoweb/showterm?id=HP:0000668
Set type: phenotype
Association: gene-phenotype associations by mapping disease genes to disease phenotypes
Measurement: association by data aggregation

Genes (57):
TRIM32, COL17A1, SLC39A13, PIK3R1, RPS6KA3, IFT27, TBX3, ADAMTS2, ARL6, BBS5, RBM28, TRIM37, BBS12, BBS4, FGFR2, LAMC2, WDPCP, POLR3A, MKS1, CLDN1, EVC2, IRX5, NFKBIA, NECTIN1, CTSK,
PORCN, ITGB4, RMRP, BBS2, LAMA3, FLNB, MKKS, MSX1, LZTFL1, WNT10A, PITX2, BBS1, TP63, FGFR3, IKBKG, EDAR, BBS7, LAMB3, EVC, CEP290, IRF6, BBS10, BBS9, FOXC1, FGD1,
PRKAR1A, FGF10, IFT122, KDM6A, TTC8, PTH1R, EDA
